Organism: Schizosaccharomyces pombe
Source: Gene Ontology annotations
Aspect: cellular component
Evidence codes: IDA direct assay

Shown not to apply (4):
- dbl8 (ATP-dependent RNA helicase Dbl8): part of, IDA PMID:27401558
- nab3 (poly(A)-binding protein Nab3): part of, IDA PMID:27401558
- seb1 (poly(A)site selection protein Seb1): part of, IDA PMID:27401558
- sen1 (helicase Sen1): part of, IDA PMID:27401558

GO term: Nrd1 complex
A complex that functions in transcription termination of RNA polymerase II transcribed non-coding RNAs. This complex interacts with the carboxy-terminal domain (CTD) of PolII and the terminator sequences in the nascent RNA transcript. In yeast this complex consists of Nrd1p, Nab3p, and Sen1p.
Identifier: GO:0035649
Parent terms: is a protein-containing complex
